# POTEF

Organism: Homo sapiens
Source: miEAA, miRTarBase mature

microRNAs (2):
- hsa-miR-16-5p
- hsa-miR-26b-5p
